Organism: Homo sapiens
Source: ChEA3 tissue library, breast
Content: genes co-expressed with the factor in samples of this tissue

Co-expressed genes (300):
NCK2, GABRP, IRX1, IFFO2, CCL28, VANGL2, APP, CEACAM1, BBOX1, FZD7, KLK10, SH3RF2, DSC2, MELTF, MPZL1, FZD1, BHLHE41, TACSTD2, C6orf15, ETV6, PROM1, MICALL1, KLK5, BACE2, PRICKLE1,
TINAGL1, TRPV4, ITGB8, MMP7, GRAMD2B, IL34, KLHL21, SLC34A2, SORBS2, CCDC9B, KIAA1671, MIA, KRT23, NFIB, CXCL16, NDRG2, KIT, DAB2IP, RASSF10, KLK6, RTKN, ACTN1, CYB5R2, PLEKHG1, PALLD,
EPHB3, CDC42EP1, NFIX, FZD8, SIRPA, TNFRSF21, LOXL4, KIAA1217, TFCP2L1, TMEM51, ADGRG1, KLK8, MFSD6, ACTN4, TRIM47, TRIM2, KLK7, PADI2, SYNM, ARL4C, MYH9, NTRK2, RUNX1, CMTM7, IRF6,
DSG2, CLDN8, MYO5B, DENND2B, TCF7L2, MFGE8, WWTR1, KRT16, PDLIM4, ZFP36L1, TTC22, SOX10, STIM1, NGFR, PPP1R14C, KRT6B, WFDC2, SOSTDC1, CLIP4, GLIPR1, TAGLN, LTF, PLA2R1, SLC28A3, CITED4,
SH3RF1, CLSTN1, SFRP1, FGFBP1, SLC5A1, TICAM1, PIGR, LRRC8A, MTUS1, RNF217, FOXI1, DSC3, CDH19, LSR, SREBF2, C22orf23, HEPH, TRIM29, HS3ST2, RAET1L, IRF2BP2, KRT15, C1orf116, PI3, HSD17B12,
ZNF532, RCAN1, FBXO32, SH3PXD2A, DSG1, CRYAB, LYNX1, LRRN1, PHLDA1, AC006262.11, ARHGAP21, GNA11, MAML2, LY75, PLCD1, HGSNAT, RHCG, FNDC3B, CDH3, PSME4, MAP4, ARHGEF37, VWA1, ZNF608, PXDN,
CHST3, FAM171A1, B4GALNT3, AFDN, SEMA4B, NEURL3, TGFB2, FAM114A1, CX3CL1, DSG3, TUBA1A, FBLIM1, ZBTB7C, FHOD3, SERINC2, FOXC1, FAM20C, CCDC8, PCDHGC3, KAZN, SLC20A2, RPTN, FBXO2, PAM, APCDD1,
PUM1, CYP39A1, PTN, CARD18, FURIN, CFTR, SVIL, AHDC1, PKP1, RP11-65B7.2, NCCRP1, TNC, MGP, TTLL4, PCDHGB7, C6orf132, DSP, ITGB4, CD59, CAST, ST6GALNAC5, CTTNBP2NL, BPGM, VPS37B, ATP6V1B1,
ANXA3, PYGB, MRAS, CWH43, TM4SF1, FAT1, CXADR, KCTD1, HAPLN3, CLCA4, PXDC1, PACSIN2, NRP2, PAPSS1, HECTD3, NXN, ACVR1, LPCAT2, CALD1, KANK4, ROPN1, CADM4, TLR6, CDCP1, NCOA7,
SH3PXD2B, EFNB2, P3H2, SGK1, FJX1, PRSS12, KCTD14, LIMK2, COBL, IGFL1, KRT14, TBC1D4, DLGAP4, PCDH8, KDSR, HAS3, GMDS, TNFAIP1, SLPI, IGSF8, RBFOX2, ERC1, CHPF, TLR1, EOGT,
RASAL2, EFNA5, RAB11FIP5, CA3, RRBP1, NANOS1, FMNL2, RDH10, LGALS7, DEFB1, HOXA7, CYYR1, CHSY1, CALB2, MAMDC2, NOTCH1, LTBP2, MOB3B, LRIG3, MAP2, SPHK1, PPP2R5B, TMBIM1, LAMB3, DGCR2,
RBPMS, TCF7L1, CARD10, RBP1, JAG1, SAV1, ZSWIM4, SLC35F3, KRT7, MID1, MBD1, SLC2A1, SDC1, OSR1, SMPDL3B, DST, CRABP1, SOCS6, A2ML1, ENC1, SMOC1, PTK7, RNF152, GSPT2, PTPRF

Transcription factor: SOX9 (SRY-box transcription factor 9)
